Organism: Homo sapiens
Source: Enrichr library TargetScan microRNA 2017
Set type: predicted targets of a microRNA
Resource: http://www.targetscan.org/

Genes (525):
DISC1, KRTAP5-10, MPPED1, ADAMDEC1, SUDS3, IPCEF1, SDCBP, JPH1, SNX18, ASPNAT, OSMR, EYA3, RAD18, GOLGA3, NR1D2, TTBK1, KRT86, TMEM139, PDE3A, ATF7, CEP63, SMG7, FRMD4A, SMU1, ARCN1,
ATP11A, ACTR1B, CACNG4, ABL2, SERF1A, SPN, RREB1, PAK6-AS1, ALPK3, AFAP1, MRTFB, SPTLC2, TSC1, C5orf63, OPN1MW, SCARA3, GRM6, HELZ, MCTS1, XYLT2, GDAP1, MCUR1, CORO2B, PRR14L, KCNJ16,
MAPKBP1, PCDH7, DIO2, GSDME, EMC3, FGFRL1, PRMT1, DHFR, COL5A1, ZNF436, NUP50, RUNX1, OLFML2A, VSTM2B, MORF4L2, PGPEP1, RPRD1B, MIPOL1, IL17RA, AP5Z1, XRCC2, CLDN16, PLXNA4, MON1B, NUDT19,
CSRNP2, CPNE2, MIEF1, PANK3, CCNK, MAP3K14, ATRN, LPP, IRF2BP2, SORBS1, USP1, HDAC4, SPRING1, GGA3, CBFA2T2, SH3BP2, CACNB2, CADM2, ISL1, ARHGEF7, ADGRG2, TENM1, AREG, SERF1B, NACC2,
TRAF5, SDK2, CDC50A, MAPRE2, SLC37A1, H2BW2, SMIM14, ZBED3, ITGAM, GFOD1, GRIP1, NELL2, POU2F2, PDK3, TRPA1, INPPL1, NUDT16, MATR3, SYNJ2BP, GASK1A, NPAS4, NATD1, ZEB2, APH1B, TARS3,
RFK, HOXA5, TMEM129, USP6NL, TNRC18, TNS3, FMN1, SEC11A, CERT1, RASA3, LGI3, ARHGAP42, HPGDS, SLC2A3, CLN8, MTRFR, RFLNA, SMOC1, HAPLN4, VPS13C, SYT9, ADNP2, AKIRIN1, UVRAG, SLC46A2,
FLRT1, ZC3H12C, HSDL2, ENDOV, SEPTIN6, MRPL19, FAM13A, TOR1AIP1, FNDC1, BACC1, MARCHF9, ATP2C1, TP53TG3B, CEMIP, TLN2, COLEC10, PRDM8, ZBTB44, NR4A3, DMRTA1, ZNF589, ARL17A, MGRN1, NCLN, PHF21A,
GK5, LIMD2, PHLPP2, LMLN, CABP7, TMEM25, GID8, HFE, AFF2, LONRF2, LUZP1, EPDR1, KPNA4, LDLR, ASB1, CCDC47, CBLN2, PPP2R2C, MTG2, ENPP6, FFAR2, APOF, TRAF1, VAC14, CDC42SE2,
PLEKHG7, BTN2A1, MAPK9, DNAJC6, PLEKHM2, GLRB, EPM2A, CDK2AP1, RAB6B, KCNS2, SCNN1A, DBN1, ANKRD29, MORF4L1, KDM6B, MTMR9, KLHL26, NKD1, CRPPA, UQCR11, SLC25A4, WDR45B, IL22RA1, ZYG11B, HNRNPU,
ZC3H12B, MRPL4, WDR33, PPM1F, SHISAL1, KY, COL5A2, PAQR7, TNIP1, TXLNB, ARHGDIA, CLIC4, KIAA0930, SLC38A12, SLC35D1, NUP188, INO80E, LARP1B, RYBP, ARHGEF26, ANK3, MAP2K7, PAPPA, RAX, GRAMD1A,
SEMA5B, CAMK2G, KIAA0513, CD36, STX1B, FOXJ3, KCNJ12, POU2F1, FOXF2, C1QTNF2, CASP2, LGI2, TLX2, RSU1, RNF111, POLR2E, FAM217B, MITF, ARHGAP26, AQP2, GTPBP10, PTK2B, NLRP7, KREMEN1, XYLT1,
IL6R, VSIR, TLDC2, MLXIP, BSN, ZNF862, PERP, CA7, SRL, NRG4, TOB1, NUGGC, ZNF521, KRT9, HNRNPUL1, FAM181B, UNC119B, CLCN4, SMG5, STXBP1, ITSN2, ADAM9, CRLF3, NUP42, NAB1,
SEMA3A, TSPYL6, MPPE1, PLP2, CEACAM7, GFRA1, PCMTD2, MYH4, IP6K1, ADGRG6, MS4A4A, BDKRB2, APBB2, PFKP, ABI3BP, HOGA1, AAK1, OLIG3, INSR, GNG7, ST6GAL2, BMP7, UNC5A, BTLA, LRRTM3,
TNIP3, ASAH1, MBOAT2, DYM, FHDC1, KIF21B, TMEM248, VTCN1, DENND1A, HHLA1, SNX19, IGLON5, KDM2A, STK39, SRSF10, PACS1, AMOTL1, RAB40C, SLC35D4, DGKQ, PHF20, BHLHE41, POSTN, RAB35, ENOSF1,
LRRC27, SHC4, FECH, PLD6, CDCA7L, BMPR1A, PRMT5, SRSF1, XPC, TNNI1, JAKMIP3, ANO6, MADD, ISY1, THAP2, ORAI2, SH3TC2, DTX1, DGKH, SNX27, SLC6A9, ZFTA, NRXN1, NDUFA6, PDPK1,
ST3GAL1, SVEP1, BACH2, SOX21, TNKS, ABCG4, GPR55, HSD17B12, HOXC11, UBA52, TP53TG3, TULP4, MFAP3L, TYW5, NMNAT3, CLEC1A, GAB1, SPG7, WNT4, CCDC89, CPSF6, RRP1B, GOT1, JUN, PTGES,
CKLF-CMTM1, AMMECR1, KCTD14, MUC20, TLE5, OXTR, MCHR2, HYAL1, GRK3, NFIB, SGCG, TLCD4, F7, KIF13B, SPATA2L, ANO2, ACSF3, GJA5, TNPO3, CTCF, EFNA5, JMJD8, ABCD1, TPMT, RAB11FIP4,
EXOC2, TLNRD1, MYLK4, SLC6A19, CDKN1C, CEACAM19, SMAD3, VAMP2, DENND1B, MOB4, PSKH1, SDR16C5, NDUFC2-KCTD14, KATNAL1, SCN4A, TRMT1L, EFHD2, SLC47A2, TBX15, GABRP, ZNF783, IRAK1, ERC1, SLC22A3, CEP112,
PTPRD, VEZF1, GAS7, OLFM3, ERC2, PRTG, ABL1, ZNF488, KIF3B, IGHMBP2, CACNB1, STOML1, CREG2, CMTM1, FRZB, TRIM35, ERICH3, TMCC1, SLC35F4, EIF4G3, TIPE1, TMEM164, PHF13, MIMS2, CDK3,
PPM1A, PI4K2A, POLR1B, FBXO45, TOMM5, SHE, ALCAM, MSR1, IRF2BPL, KIAA0040, ZNF559, CTSZ, LEMD3, TMEM150C, AKR1C4, ATP2B3, TCTA, SLITRK1, GRIN3A, SV2B, SH3BGRL2, NFIA, SPRED1, KCNH5, TMEM268,
STX6, CALU, CTDP1, PLVAP, KCNJ2, NUDCD3, SLC26A1, ABHD14B, TRAF6, MFAP3, TMEM198, IGF1, CDKAL1, LPGAT1, ITGA3, BAHCC1, NPHS2, TRMT9B, UBASH3B, ZXDC, TMEM92, RAPGEFL1, UBR7, TIPE3, SMPD3

Gene list: hsa-miR-517b
